PMC7660801 F5
Homo sapiens, Enrichr library PFOCR Pathways 2023

Study: PMC7660801
Set type: genes read from a pathway figure of a published paper
Resource: https://pfocr.wikipathways.org/

Genes (13):
C3 C4A C4B C5 C6 C9 CD59 CD59B CR1 CS MASP2 MBL2 TCN1
